# cfa-miR-8873a

Organism: Canis lupus familiaris
Source: miRDB v6.0
Method: targets predicted by MirTarget, scored from 50 to 100; a score above 80 is most likely real

Predicted targets, score 80 to 90 (38):
ABI2, APPL1, ATG10, CA3, CCDC43, CCPG1, CHADL, CLEC16A, ELMOD3, ENTPD3, FKTN, FOXN3, HDIP1, IQCH, KATNAL2, KDM3A, KPTN, LOC481674, MAPKAPK5, MEGF10, NEK6, NR2E1, NUFIP2, PGK1, PNPLA4,
RWDD1, SCN2A, SLC9C2, SMIM19, SNX31, SP1, ST3GAL5, TRMT10B, TSLIG2, UBE2V2, VGLL3, ZNF385D, ZRSR2

Predicted targets, score 90 to 100 (18):
- EZH2 (enhancer of zeste 2 polycomb repressive complex 2 subunit)
- AHR (aryl hydrocarbon receptor)
- NCOA1 (nuclear receptor coactivator 1)
- CLPX (caseinolytic mitochondrial matrix peptidase chaperone subunit X)
- EIF3A (eukaryotic translation initiation factor 3 subunit A)
- TPM4 (tropomyosin 4)
- WDR49 (WD repeat domain 49)
- NFATC3 (nuclear factor of activated T cells 3)
- SP110 (SP110 nuclear body protein)
- GABRA3 (gamma-aminobutyric acid type A receptor subunit alpha3)
- POLG2 (DNA polymerase gamma 2, accessory subunit)
- SSPN (sarcospan)
- RBBP4 (RB binding protein 4, chromatin remodeling factor)
- FRMD6 (FERM domain containing 6)
- TSPAN17 (tetraspanin 17)
- VPS35 (VPS35 retromer complex component)
- RGP1 (RGP1 homolog, RAB6A GEF complex partner 1)
- LRRTM1 (leucine rich repeat transmembrane neuronal 1)

Transcript models since retired from RefSeq, score 80 or more (86):
XM_014111520, XM_014116119, XM_014113242, XM_014120343, XM_005629512, XM_005629432, XM_005623479, XM_014111867, XM_851681, XM_005623654, XM_014113024, XM_014111518, XM_005617208, XM_005623396, XM_014109385, XM_014111895, XM_005636771, XM_005638431, XM_844064, XM_853001, XM_014109507, XM_014106742, XM_005638432, XM_014120860, XM_014109511,
XM_005623737, XM_005640564, XM_532891, XM_005615581, XM_014119276, XM_005615319, XM_005638434, XM_014107516, XM_005640523, XM_014122451, XM_014111897, XM_014116425, XM_014107511, XM_005630200, XM_537472, XM_005638840, XM_014108421, XM_014107011, XM_014117692, XM_014111329, XM_014116020, XM_005637700, XM_014109851, XM_005641299, XM_540141,
XM_005626478, XM_005641201, XM_014110825, XM_005640522, XM_014111894, XM_003640073, XM_014107512, XM_014116719, XM_014107513, XM_014111896, XM_005628793, XM_014107515, XM_849570, XM_014111044, XM_005641699, XM_544740, XM_005626899, XM_014111898, XM_005640560, XM_014114806, XM_005623733, XM_850249, XM_005620313, XM_005640558, XM_005638494,
XM_014120021, XM_005640561, XM_014109509, XM_005638430, XM_005615580, XM_014109506, XM_005640562, XM_538774, XM_014117368, XM_014111220, XM_014111519
